ambroxol
Homo sapiens, DrugCentral

Targets (4):
- CYP2D6 (cytochrome P450 family 2 subfamily D member 6 (gene/pseudogene)): pIC50 6.254; enzyme
- GBA1 (glucosylceramidase beta 1): mechanism of action; pIC50 5.39; enzyme
- SCN10A (sodium voltage-gated channel alpha subunit 10): ion channel
- SLC6A4 (solute carrier family 6 member 4): pKi 5.744; transporter
